Gene list: dorsal
Species: Homo sapiens
Database: Harmonizome dataset Phosphosite Textmining Biological Term Annotations
Description: Dorsal is a geometric modifier describing parts of an organism relating to or situated near or on the back. For example, dorsal fin. (Experimental Factor Ontology, EFO_0001656)
Set type: biological term
Association: protein-biological term associations by occurrence of biological term in abstracts of publications describing phosphosite on protein
Measurement: association by text-mining

Genes (64):
- ACTN1 (actinin alpha 1)
- ACTN4 (actinin alpha 4)
- AKT1 (AKT serine/threonine kinase 1)
- ASIC1 (acid sensing ion channel subunit 1)
- ASIC3 (acid sensing ion channel subunit 3)
- AXIN1 (axin 1)
- CACNA1B (calcium voltage-gated channel subunit alpha1 B)
- CAMK2A (calcium/calmodulin dependent protein kinase II alpha)
- CAMK2B (calcium/calmodulin dependent protein kinase II beta)
- CFL1 (cofilin 1)
- CLDN1 (claudin 1)
- CREB1 (cAMP responsive element binding protein 1)
- CSNK1D (casein kinase 1 delta)
- DBNL (drebrin like)
- DOCK6 (dedicator of cytokinesis 6)
- DPYSL2 (dihydropyrimidinase like 2)
- DPYSL3 (dihydropyrimidinase like 3)
- EIF4EBP1 (eukaryotic translation initiation factor 4E binding protein 1)
- EZR (ezrin)
- FYN (FYN proto-oncogene, Src family tyrosine kinase)
- GABRG2 (gamma-aminobutyric acid type A receptor subunit gamma2)
- GRIA1 (glutamate ionotropic receptor AMPA type subunit 1)
- GRIA2 (glutamate ionotropic receptor AMPA type subunit 2)
- GRIN1 (glutamate ionotropic receptor NMDA type subunit 1)
- GRIN2B (glutamate ionotropic receptor NMDA type subunit 2B)
- GSK3A (glycogen synthase kinase 3 alpha)
- GSK3B (glycogen synthase kinase 3 beta)
- HTR1A (5-hydroxytryptamine receptor 1A)
- KCND2 (potassium voltage-gated channel subfamily D member 2)
- KCNJ3 (potassium inwardly rectifying channel subfamily J member 3)
- KCNK2 (potassium two pore domain channel subfamily K member 2)
- L1CAM (L1 cell adhesion molecule)
- LIMA1 (LIM domain and actin binding 1)
- MAPK1 (mitogen-activated protein kinase 1)
- MAPK11 (mitogen-activated protein kinase 11)
- MAPK14 (mitogen-activated protein kinase 14)
- MAPK3 (mitogen-activated protein kinase 3)
- MAPT (microtubule associated protein tau)
- MARCKS (myristoylated alanine rich protein kinase C substrate)
- MTSS1 (MTSS I-BAR domain containing 1)
- NEFM (neurofilament medium chain)
- NME1 (NME/NM23 nucleoside diphosphate kinase 1)
- OPRD1 (opioid receptor delta 1)
- OPRK1 (opioid receptor kappa 1)
- OPRM1 (opioid receptor mu 1)
- PAK1 (p21 (RAC1) activated kinase 1)
- PDGFRB (platelet derived growth factor receptor beta)
- PLCG1 (phospholipase C gamma 1)
- PPP1R1B (protein phosphatase 1 regulatory inhibitor subunit 1B)
- PTK2 (protein tyrosine kinase 2)
- PXN (paxillin)
- RAPH1 (Ras association (RalGDS/AF-6) and pleckstrin homology domains 1)
- RELA (RELA proto-oncogene, NF-kB subunit)
- RELB (RELB proto-oncogene, NF-kB subunit)
- RET (ret proto-oncogene)
- RGS10 (regulator of G protein signaling 10)
- SCN10A (sodium voltage-gated channel alpha subunit 10)
- SCN8A (sodium voltage-gated channel alpha subunit 8)
- SMAD2 (SMAD family member 2)
- SRC (SRC proto-oncogene, non-receptor tyrosine kinase)
- SYN1 (synapsin I)
- TH (tyrosine hydroxylase)
- TRPM8 (transient receptor potential cation channel subfamily M member 8)
- TRPV1 (transient receptor potential cation channel subfamily V member 1)
